Organism: Homo sapiens
Source: Harmonizome dataset JASPAR Predicted Human Transcription Factor Targets 2025
Set type: transcription factor
Association: target gene-transcription factor associations predicted using known transcription factor binding site motifs
Measurement: association by computational motif search

Genes (2500):
H4C15, H3C7, ALG10B, MMP12, SEMA3G, ZIM3, NMUR2, TCEAL6, RORA, GIMAP6, TMEM225B, CLEC1B, ACVR1B, ATXN1L, BCHE, ADH7, CRIPTO3, H2BC4, OR5V1, RPP30, TLR1, ABCB1, SH3BGRL, CD36, CUL1,
CA7, IL9R, RAB37, RPS21, VAPB, PTP4A1, BUB1B-PAK6, MSTN, SCN3A, ZBTB10, ASAH2, GALP, HEATR1, CDH19, ICOS, PCDHGA5, ASB4, CENPVL1, ANTXR2, EYS, UFL1, DSPP, ANGPTL1, MAGED1, RGS18,
DHRS7, DEFA4, NMI, GSTO1, SEPTIN7, TAS2R40, TRMT9B, SYNPO2, NDNF, CALM1, LRRC4C, RNASE7, NCAM1, OGFOD2, CILK1, NUDT19, TLCD5, TAX1BP1, KRTAP9-4, ZMYND11, TRDN, MARK1, TUBB6, TLR6, OR2T6,
SNAPC1, SERPIND1, HERC6, DPRX, MEX3C, IFI16, KIAA0408, SULT1C4, BMPER, TSHB, POU5F1B, OR4B1, PCDHA2, CDC73, OR10A7, CUBN, NUDT13, HEPACAM2, KRTAP11-1, IFNA7, IFNA16, SPATA17, TBP, OPN3, CD2,
SUPT20HL2, KLHL4, OR5M1, RGS1, SERPINE3, ZNF217, BTN3A3, MC3R, NOX3, PTPMT1, OR4P4, TVP23C-CDRT4, AMY2B, TRIM64, TJAP1, VTA1, KCTD3, MAN2A2, MRAS, FAM156A, DUSP11, SH3RF2, SMIM8, DDR1, LINC02762,
LRP12, SLCO1C1, ASB17, SLC17A4, EVI5, TAAR6, ADAMTS13, MS4A12, TANK, S100PBP, CASD1, RGS21, ADARB1, TENT2, IFNA10, PSKH2, CLEC4E, ZNF705A, EEF1B2, NDUFS1, SLAMF7, OPN1MW3, SSX2B, EED, SPNS1,
RADX, REPIN1, PDE4D, CNOT2, METTL22, CNGB3, PLCD4, CTSV, EPN2, STARD5, CPAMD8, SERPINA6, SPRR2E, GNAT3, EIPR1, GARIN6, USP30, ADRM1, SDR42E2, CYP7A1, GLRX5, PKHD1, SLCO1B1, HRNR, MS4A3,
DGKB, FMC1-LUC7L2, SPDYE18, PCNA, TMPRSS11A, PCDHA6, FAM162A, TMEM165, A1CF, LUM, SNX12, PTGER2, SRY, MPZ, FAM204A, ZFP69B, MMP7, SPDL1, IDS, TTC5, SMIM9, SUMO4, PDE8B, POLR1B, PGAP1,
PLPP6, KCMF1, ATIC, KRTAP5-11, MYCT1, EID2B, SPEF1, CASR, DDX27, MED25, EIF3F, CHUK, ALDOB, UQCRB, ITPR3, SPINT2, RALYL, SAMD13, DEDD2, SLC39A13-AS1, ALDH9A1, NCLN, TTC21B, CPNE1, GULP1,
MBL2, ATAD2, HVCN1, DUT, ACSL5, KLK14, OR2L13, NCKAP5, PNKD, GPRC6A, KLF17, F9, CDK1, DECR1, CHTOP, NPVF, KRTAP2-3, TPO, TMEM258, FEN1, CLEC4G, RPL27, FBN2, BPNT1, PCDHGA10,
OR4D11, CT83, BAAT, TOR1AIP1, PABIR3, OR2A7, FABP9, CATSPERB, OR5D14, RIPOR2, SH3BGRL2, CTNNB1, CLEC2A, GALNT5, OR2M3, WFDC11, PAX5, ZPBP, CSNK2A2IP, SELE, MAGOHB, PMEL, OR4K13, TTF2, ARMCX5-GPRASP2,
GATB, PPP3CA, ST6GALNAC3, SERPINA9, LY6S-AS1, ST18, PEX5, CCR5AS, EXOC1, SSR3, ZNF233, ZNF674, PITRM1, HEATR9, SMARCA2, MAPRE2, PRIMPOL, AGXT, TIFA, IFNG, SLC16A4, METAP2, GFRAL, CFLAR, FGB,
RIMKLB, OR4F29, OR4F21, OR4F16, TOX4, RALGAPA1, MYPN, KRTAP9-8, PLRG1, SPDYA, SAMSN1, PNISR, AGTR2, PCDHA10, RNF43, FAM47E-STBD1, ENPP5, SLC25A46, TTC23L, ANGPTL7, GRXCR2, POLG2, TNIP3, SIAH1, FAM114A2,
MFAP3, FMO1, GPR45, CDKN1B, TSPAN7, KDM2B, MYH8, TGFB2, KCTD18, GSTA2, LGMN, ITM2C, LILRB1, ARL6IP5, SLITRK5, TAS2R19, SPON1, RBMXL2, ADAMTS10, HSPA4L, FCRL4, KRTAP19-1, ABCA9, GJB3, GDI2,
TMEM94, GUCY2F, REG4, DNPEP, PLXNA4, CLCN3, BRPF3, NPNT, NUTM2G, FASTKD3, SEPSECS, SYTL5, DNAH6, C1QTNF9B, OR4A47, TIGAR, OR12D1, CDC14A, SCLT1, FHIP2B, REXO2, OR13C4, TM9SF4, VSNL1, HMGCS2,
MUC15, NCBP1, WTAP, TSTD2, SEMG2, CSN1S1, CEP15, PDSS2, ACSM6, SUGCT, STEAP2, HLA-DOA, COL28A1, ANKRD49, MRE11, OR5T3, UGT2A1, TMEM50A, RSRP1, KRABD4, ZNF564, KLRC4, OOSP1, BRS3, CKMT1A,
CKMT1B, PPP1R16B, MAP1B, KDM5D, PPIAL4E, LPAR4, DMTF1, LDLR, GPR63, STRIT1, PCDHA8, SPRR4, EHHADH, SCN1A, ZNF883, GAPT, TRIM59, TDRD3, COLEC11, ZNF791, LARP1B, H3-3A, OR2F2, ADA2, SCN8A,
FCRL5, FSHB, AIFM2, USP7, MDFIC2, TMED2, BAX, BET1, OR6C75, DEFB125, SLC19A1, CTR9, THADA, NMRAL1, USP17L10, ZC2HC1B, DNAH8, KRTAP20-2, ATP5PB, OR8H2, UBAP1L, ERICH2, COPG1, IFIT1B, OR5A2,
CSAG2, STAT1, CRYAB, UBE2Z, RLN3, HAO1, SOX4, OR5K2, KRT20, BPIFC, RBAK-RBAKDN, MGST1, METTL17, OR11H7, PIK3C2G, LIX1, KRTAP10-7, ZNF562, PM20D1, CR2, TOGARAM2, GABRR3, ETV1, LMO3, MAP1LC3C,
LTV1, HADHB, CCL23, ZSWIM8, LOC105378220, ECM2, APOBEC1, ERCC4, OR4K14, RPL37, TCP11L1, TPGS1, CAPN12, SERPINA2, TARBP2, FAM81B, LIPI, MINDY3, PYDC1, LRRN3, SERPINI2, MRNIP, OR7A5, PTPN22, CDC7,
SMIM30, TAF11L7, CHMP2B, COMMD3-BMI1, KIF20B, CDC42SE2, E4F1, SPAG11B, ZSCAN16, MXRA8, FILIP1, ZNF98, SLC2A3, PRSS48, ZNF575, FOLH1, NOTO, GPRC5C, NEUROD6, GADD45GIP1, BOC, SORD, IGFL3, IFIT5, PPP4R4,
IRGM, ARHGEF10, REEP3, RASL12, FOLR3, SPRY3, CLDN18, CCDC190, CXCL5, CP, CLVS1, IL3RA, INTS2, ZSWIM4, TMEM207, EPG5, FAM174B, NCAPG, INMT, NIPSNAP3A, ARID5B, ZNF397, TET2, KCNRG, STOML3,
SWT1, ANKRD12, IFNA21, KRT1, FETUB, PCDHB9, SERTAD4, SMIM17, INSIG1, KLHL41, ABCA6, DEF8, LRRTM4, PHF8, UNC119B, MPG, OR4N4, DDX3X, KIF5A, OR4N4C, LSAMP, CXXC4, MSR1, TRIM44, SELENOV,
SPANXN3, EPHB1, UQCRHL, PYDC5, STK24, NDRG1, NT5C1B-RDH14, SLC2A12, B4GALT3, TMEM14B, ZFX, FDCSP, OR8J1, PDE1A, SUCO, UGT2B7, ZNF532, NHLH2, STX19, ANKRD44, MAGEA9, S100A9, TMEM41B, HECTD2, MAGEA8,
USP45, SULF2, KCNJ8, KRTAP9-9, KRTAP9-6, CALCR, NLGN4Y, CYP4A22, TAFA2, DCTN6, SPX, COASY, OR8H3, CA3, SGK3, ATP13A5, SCYGR8, VN1R1, UGT3A1, PRRT1, LRRK2, PHC3, SLC71A1, PRSS58, SGPP2,
SULT1E1, JARID2, KLRK1, FDFT1, FABP4, KRTAP5-2, BHMT2, ARHGEF26, FAM25G, CRCT1, TAS2R16, ACVR2A, OR5D18, RAD52, GJA9, SPACA1, CCT2, MMP26, MARCKS, THBS1, JAM3, RHBDD1, PCDHA5, KRTAP10-11, GNPDA1,
GLYAT, ARL6, ZNF3, COLEC12, TMEM260, ANKRD55, SIN3B, NUPR1, SAMD3, TMEM200A, KIT, ABHD12B, CMSS1, SLC39A6, TPD52L1, IKZF3, SPMIP2, TAS2R8, ENAM, EIF3C, MDM2, BZW1, RSRC1, TINAG, FYB2,
OCLN, SF3B1, MMP8, PCDHB7, RPAIN, CSTPP1, OBI1, TMPRSS11D, CSF2RA, STEEP1, LYPLAL1, IGSF23, GPR65, ALPK1, DORIP1, EXO1, SLC11A1, TTBK1, ACOD1, PKIA, OR12D2, TM4SF1, ZMAT4, KIAA0232, GSTCD,
SLC36A4, PHAX, AGR2, PARP9, SMR3B, TYRP1, WAS, KANSL1, GZMA, ZNF283, YIPF6, KRTAP2-2, EIF1AY, OR5T2, RPL21, IFNA1, UFC1, PAX9, KRTAP3-3, MAGED2, UGT2B28, OR56A5, CELF1, NDUFS3, THYN1,
ACAD8, OR2G6, TSPAN6, TRIM23, ZNF670, MRPL37, OR4A15, POLR3E, EXO5, FNDC3B, TMEM272, GTF2I, HOXB8, CLCA1, PRDX5, PHF20L1, BRIP1, MMAA, TRIP4, PCLAF, OR2T12, TPD52L3, BLOC1S4, NUTM2F, FAM114A1,
RDH16, ZNF852, LRP10, NPIPB7, CASQ2, SUFU, CCDC82, JRKL, MCUB, CCDC127, MIER3, SH2D1B, NUMA1, LRTOMT, LRRC51, YPEL1, OR6C3, EPC1, NPIPB11, ERI3, CNOT6, SSB, ERGIC2, SLC13A1, TTLL3,
HTR3E, OR2L3, OR5AK2, GPR82, CEP55, GLYATL1, FBXL22, OR5H2, AASDHPPT, GNE, RAPGEF4, VEPH1, OR8J3, OR4C6, NOX4, TTC36, MRPL30, CFAP47, BROX, ARHGAP11A-SCG5, CAV1, RNASE3, RNASE2, PHOX2B, CYSLTR2,
AGAP9, COL17A1, FOXG1, JCAD, KCNMB3, DBF4, SLC9C1, LACC1, NRAS, CLDN10, CTAGE8, CTAGE15, OR5D3, HLA-B, OR2M2, IMMP2L, STAU2, OR51A4, KRT7, AGO3, XAGE2, TCP11, CROCC, OR5B3, ANKRD37,
PCDHA9, RAB27B, CD69, NAE1, PDS5B, EPCIP, IFTAP, KCNK16, UST, LAMB4, FGA, OVGP1, TMLHE, RTL3, EFHC1, PAQR8, GALNT3, ATAT1, RPS15A, ACOT6, HMGN3, WASHC4, CSNK2B, LTBP1, MAZ,
OR8U1, FKBP1C, ATP7A, PGK1, MAT2B, TMPO, STK35, ASB14, HSF2, ANKRD22, PDE7B, SNRPB, OR4C12, ACACB, NKTR, CRIPT, C5AR2, TLL1, HYLS1, C1QTNF7, LARP7, ZGRF1, ANXA10, NMS, SEL1L,
ZNF484, WBP2NL, SEMA3C, CAMK1G, CBLN2, EIF3B, SNX8, NAB1, DEPP1, ARHGAP28, SMIM10L2B, RTCA, GAPDHS, ADAM18, ATP6V1G1, NDUFAB1, RHOJ, UTRN, OR2A42, ITPRID1, JPT1, ACSM4, TRIM51G, SERPINB10, AWAT2,
SPAG8, HIGD2A, SMIM19, CD3E, ASNS, HSPA9, TYW5, CHST12, TAF13, CYP2E1, LDB2, SULF1, OMD, DDX59-AS1, HTN3, NUDT15, CDH11, PSMB6, CDH18, SRD5A3, RASGRP3, MED12, TLR7, ARRDC4, CCNT2,
OR5AN1, EBLN1, OR5H15, SNURF, NCK2, DNAAF4, KRTAP22-2, WASHC3, ZBTB38, PBLD, MRPL10, LRRC46, OPRM1, GPATCH2, RBPJL, TGM3, PTHLH, KLRC4-KLRK1, RTP5, OR2T7, COBLL1, A4GNT, DNALI1, NCSTN, ZNG1F,
MAP9, TXNDC12, FKBP7, FNDC3A, ZBED6, ZC3H11A, MYCBP, P2RY13, GTF2H1, TCHP, HPS5, FGG, SLC16A9, P2RY14, PNLIPRP3, HDAC8, PCDHGB2, EXOSC9, PIK3CA, RNF148, PSEN2, EXTL3, UNC13B, NRP2, BDKRB2,
DEFB113, BRDT, PRR23D2, TIA1, CFH, TRIQK, OR4N2, ITGB4, ADD3, MAPK6, ACOX3, TEX12, PNRC1, GLRA1, BBS2, IGSF1, PAK4, TMEM182, SLC10A4, SLC67A2, WDR36, ZNF35, LOXL2, DIDO1, TRAK2,
SLC1A7, STMN2, CLNS1A, FSTL5, TCP11X2, PSMD1, LXN, TAFA1, COL4A2, F2RL2, MC5R, HLF, HADH, CNOT10, DIPK1A, QDPR, SLC35G1, PMPCB, TFEC, PIKFYVE, DDX53, KLF8, PPP1R3A, CFAP119, DNAH17,
OTOP3, SSX3, OR6C70, SCARB2, H3Y2, CGN, NAGK, SLFN12, EID1, GLOD5, ARHGAP15, LACTB2, MNDA, SLFNL1, HERPUD2, NIPAL1, KCNJ13, CRB1, SMIM36, GFI1B, GRM3, TMPRSS11F, CD84, ZNF483, CDY1,
PRKD1, GNAO1, ERICH3, GSTM5, PPDPFL, OR8K5, ROBO2, TRIM51, C2CD4A, STAG2, SIAH3, IFT54, IRF1, HTATSF1, TRIM54, GPR55, TBC1D22A, ITGA1, PELO, PLEKHG1, TRAPPC3L, SLF1, NREP, OR5L1, ARHGEF6,
DEFB116, DEFB132, SELPLG, TMT1A, FPGT-TNNI3K, PLPPR3, TMEM45A, SOS1, AQP9, GJA1, ALKBH8, NKAPD1, FAM177B, GCC2, TRIM6-TRIM34, PARP16, KRTAP27-1, KCNK2, GID4, NUDCD1, ATPAF2, KRTAP20-4, MYOM1, WDR41, SMC3,
CAPNS1, LYRM1, CTSS, ZIC1, TLR10, NMBR, PPIAL4C, LECT2, DCAF8L2, NSRP1, EIF4EBP2, ACOT12, OR10A6, NEK1, EPHA3, GMPS, USP20, IL24, NDUFS4, CCNB1IP1, PDPK1, TAF11L2, TRIM77, WWTR1, CA1,
RUBCN, PYHIN1, THBS2, ASCL3, PCDH15, CAPZA3, PLCZ1, OR1D2, CCR3, USP17L30, USP17L28, USP17L22, USP17L23, USP17L20, USP17L5, USP17L29, USP17L26, USP17L27, USP17L24, USP17L25, USP17L15, USP17L13, IFNA4, IFNA17, HABP2,
ASB18, CCDC175, USP21, SRP14, FBXO40, NPIPB3, NPIPB4, KCNN2, MKRN3, DNAJC5B, PCDHA7, SRP54, AQP3, GSTM1, ZCCHC13, KLF6, CLPSL1, DSG4, GIMAP2, AKR1C1, CDKN2C, RCAN3, OPN1SW, RHPN1, ST3GAL5,
LIFR, GIMAP1, GIMAP1-GIMAP5, SRGAP1, FGFBP2, CD163, PLPPR1, DNAJC24, DCDC1, CDH26, TUBB8, IRAK1BP1, CNOT6L, TBX15, KRTAP19-6, SLC43A3, DSG1, PLEKHA5, LCA5L, TECRL, USP26, MICOS10, MINDY4B, MARCHF5, SNRPG,
AFF1, CELA2A, AKT2, TMC1, OR51I1, HEATR5B, YY1, VPS45, OR52E2, MAB21L2, BUB1B, COMMD3, XRRA1, SPCS2, TOGARAM1, KMT5C, DYNLRB2, LRTM1, APOBEC3F, CDK12, ZBED1, DHRSX, POLR2K, KLHL10, MAP4K4,
EFCAB5, TMIGD2, PARP4, OR4K1, OR51T1, BHLHA15, SYNE2, UBAP2L, OR9Q1, KLRF2, TRIM2, H2BC9, SNORC, ANKK1, SLC25A45, LIPC, PROS1, COIL, INTS8, EMP3, CLEC4C, PRSS51, ACSM5, ZSCAN25, SNX1,
CHRNG, HNF4G, CDS2, SNRNP35, FZR1, CIAO2A, ODAD1, GLB1L3, NXPE1, GLYATL3, KRTAP5-7, TMEM98, ABCA8, TCEANC2, LHFPL5, ZNF518A, ADPRH, RICTOR, BIK, GC, EXOSC2, DAPK1, IL16, HELT, RSAD2,
AARS2, IDO2, YIPF4, GOLGA4, HSFX3, KIF14, IMPG1, CDKAL1, PRKAR2B, KRTAP19-4, TCHHL1, EHBP1, AP1AR, H3-5, CPA2, UBL7, DEFB115, THEM5, OR5B12, MTF2, TERB2, SLC38A3, CXCL8, ACMSD, KCNN4,
CLRN1, OR5M11, RHBDL2, ICE1, BPIFB4, MED23, ENPP3, TOPBP1, P2RY10, CUTC, MBIP, OR1L8, PLIN1, ZNF710, SCYGR2, STXBP3, OR10G7, SPATA16, BSCL2, PLIN2, PPP1R42, KIFBP, MYLK4, GBA3, FAM186A,
APOL5, COPRS, PAICS, SEMA3A, HERC2, PRKG2, ABCC9, HNF1A, CENPN, FBXW10, OSGEP, H4C7, WASH8P, ADAM28, ANXA1, NT5M, AGFG1, ZSCAN5A, GKN2, HOXC12, DYDC1, H2AC14, MRPL49, CFC1B, FAU,
OR5W2, STYK1, SMIM14, RLN1, RLN2, TRNP1, WWOX, MS4A2, APELA, CEP63, BPIFB1, CITED2, KRTAP9-2, KRTAP9-3, XPO7, ZDHHC2, NUP133, PERP, DRC8, TFAP4, S100A13, OR2W1, RPS27L, CTSK, MAPK7,
MRGPRX2, C1S, RGL4, EMP1, GORASP2, MLNR, PLAC8, ARL14EP, FBXL4, OR51L1, ZNF451, PECAM1, KLRC2, FLAD1, SLCO1B3-SLCO1B7, GJE1, MPP4, VANGL1, CTBS, MSH2, CARD8, AGPAT5, SP140, ENO4, PACRG,
ABCA10, OR1L6, DDX49, LEKR1, TYRO3, CYP4Z1, FAM3B, RB1CC1, BICC1, RXFP1, MIS18BP1, MOB4, GLT1D1, CARD6, DDX5, ASF1A, SMIM31, SPINK7, RAB9A, ZNF410, FNDC9, GLMN, TGDS, BTC, CDV3,
OR10J1, HMGCR, OR5B17, SLC19A3, ADAD1, MED28, C3, SLC22A1, POLR3G, CWC27, OPALIN, GLRX2, STAB2, DDX39B, PLXDC2, SPANXN4, SLC30A10, FTSJ1, ENTHD1, RNF185, PRMT9, TCEANC, FYCO1, FAM47C, TXLNB,
SVIP, AKAP6, PPP2R5B, BAZ2A, ERLN, HLA-DQA1, CCL16, PARD3, BCAS1, OR4C5, ZNF526, NOX1, APPBP2, LCA5, VIM, ZAR1, CXCR6, SECISBP2L, MBNL2, BTNL8, ORC6, RPL10L, PALS2, KMT2E, CCDC43,
MAML2, OR5M10, OR2AJ1, YJU2, DAPP1, NUBP2, FANCE, SLC7A8, AGPAT4, FIG4, TRIM39, TRAPPC12, PRRG4, KRTAP1-5, NIPAL2, SNX13, TIGD2, FAM13A, NLGN4X, CAPZA2, TNPO1, OR2D3, CALCRL, TMEM107, PNLDC1,
DEGS1, LLPH, CXCR1, RETNLB, PRNP, ALG13, LONRF3, DNAJB11, OR2A5, H2AC11, CTSC, KRT10, HLA-DQB2, EFCAB13, BASP1, SLCO1A2, TRIM55, SLAIN1, OR6P1, TFDP2, CD83, OR5AC2, HIGD1B, SPRR1B, LRCH1,
LCE1D, MIMS2, TMPRSS11E, PPOX, AMY1B, MGAT4C, CPAP, SLC16A11, LIPN, WFDC13, SP140L, LYPD5, RNF128, SNX31, MRPS14, ATAD1, FIS1, RBM12B, TMEM52B, MEF2A, HEATR6, OR5M3, CEBPZOS, PLPPR5, ELP2,
SLC7A3, PPP1R9A, TMPRSS11B, EXT1, TCTN2, RAB9B, OR5H1, KRTAP20-3, OR3A2, CBL, MYL1, FMN1, TUBGCP5, UTP4, CABCOCO1, OR1R1, SLC61A1, NISCH, SAA2, LRRN4CL, RAB29, KRTAP3-2, MT2A, AP1M1, CENPC,
GZMK, SNCAIP, DCLRE1B, TRIM16, DUS4L, SLITRK6, SETD9, STK31, CASP2, NOP14, GRK4, DNAJC16, ATP1A2, CASP9, PATL2, TMEM209, B2M, PHC1, GPHB5, NUSAP1, IZUMO1, TOR3A, CCDC198, ZNG1E, NCKAP1L,
AGAP6, PAGE2, CACNA1D, DHX40, HCAR3, FUT9, NBDY, TEX47, ABLIM3, SLC9B2, APOL3, HINFP, PALM, RAB14, STARD6, ACE2, GBP2, NRM, ITGBL1, CHAC2, TMPRSS13, ZNF567, ANKRD45, DTNA, ZNF614,
MT1HL1, CCPG1, PDE6C, CYYR1, MCMDC2, KAT14, PIERCE2, CCNP, FAM187A, RPGRIP1L, NEDD9, TK1, CLASP1, AFMID, CRADD, GANC, SINHCAF, TCF7L2, FGF13, KRTAP9-7, ZNF488, UBE2B, APOA2, RMND5B, RAI14,
CDKL3, CALU, LHX9, NIPAL3, HELB, HOMEZ, IL17D, GPA33, C1D, MBD3L5, OR10A5, ELMOD2, SLC17A8, DMRTA1, MRLN, PCDHGB7, TRIB3, DIRAS3, CRISP3, MYT1L, RAD54B, EXOC6, TSC22D2, LINC02210-CRHR1, NUP107,
ANKUB1, TNFSF15, ANKRD18A, AOAH, GSTA1, NXPE4, CYLC1, PLN, KRTAP29-1, SYT4, GPR137B, PCDHB5, KIFAP3, EMILIN2, ZNF331, NSUN3, GXYLT1, RBM47, ZBTB20, TYMS, OR8H1, MECR, NUTM2B, NUTM2A, MAP4K2,
ACADM, OR13C8, APEX1, MAPKAP1, CFAP300, PPIAP39, LRRC28, IL26, PDHA2, WDR75, OR4E2, THEMIS, FCGR1A, LCE1C, CSRP3, PLEKHG7, TMEM236, NTS, NECTIN3, RASGRP1, KRT39, OR1J4, PAGE2B, NT5E, MICAL1,
GPHN, MLANA, MAGEH1, RND3, TMX4, HSFY2, TMC3, ATP8A1, NBPF19, RAD23B, ZNF33B, SPINK9, CERS4, BDH2, SIL1, SDHA, IL2RG, NXPE2, SHPRH, CIBAR1, ODAM, ACKR4, BARD1, KLHL20, CHPT1,
TNK1, EQTN, RHCE, EDA, CASP1, CD9, MDFI, LEPROTL1, HELQ, HMHB1, MRPS18C, MNS1, AMBRA1, WBP2, IGHMBP2, MRPL21, PCDHB10, MAN1C1, ST20-MTHFS, GTF2H2C, ZNF205, RFESD, EVC, DNASE1L3, PI4KB,
NDUFS6, NPIPB12, SCML4, GPD1L, PPT2, LARS1, SNRNP48, NPRL3, KBTBD3, PLEKHN1, ATRX, SESN2, ST8SIA1, NEMF, CPSF6, PRPS1L1, C1QBP, PCDHGA3, XIAP, CCDC81, SLC71A2, CHRNA6, TMED7, CCL26, ZNF546,
MBTPS2, TECPR1, MASTL, ASB11, ZC2HC1A, A2M, CPA6, IFI44, SCUBE2, CMTM3, BLVRA, OTOGL, OTX2, GAP43, SIKE1, NCF4, SLC18B1, SEPTIN14, CAVIN4, ERC1, ANKRD20A1, LIPF, INPP1, SCGB1D2, TRAM1L1,
ZNF34, DZIP3, CIP2A, CDK8, COPS2, PCSK2, TTPAL, MYC, HPSE2, NRK, TM2D1, PLAAT1, TCEAL4, KIF27, H2AC20, ATP6V0A4, CRNKL1, CLEC9A, CH25H, CSPP1, CHRM2, PARPBP, CD19, RNF215, LDHA,
OR6C6, NUP37, C1GALT1, FCSK, TUBB, CCDC125, TRIM37, ARL2, TRAPPC1, CDRT4, CNTROB, GSG1, DEPTOR, SYNPR, BMERB1, HSD17B13, ARNT2, KCNK10, FASLG, SERPINB5, DHX38, SNTG1, TMIGD3, PCDHA11, MAP2K5,
SPRYD3, LRRC49, TRIM26, PPP1R15A, ABCB11, ASDURF, CTSA, ZNF492, OR4D2, NBPF1, GNAZ, XDH, ANGPT2, SERTM2, GUCA1ANB-GUCA1A, NGLY1, UTS2, PDIK1L, KDM3A, CLDN2, IFNA13, MAIP1, KRTDAP, RESF1, DSCAM,
UXT, MPEG1, HSD17B4, PLA2G4A, ARHGAP11B, DENND2B, SPANXN1, FEM1C, IL17RD, TMEM141, FMO4, MARVELD2, YIF1B, HMGN5, ZNF24, PIGF, RPS14, PLPP2, CAPNS2, DPT, HYI, KLHDC1, BDH1, KCTD11, ETV5,
OR52E4, RBM7, SLC26A5, BTN3A2, PDE12, DUSP18, ZNF892, IFT88, TFAP2D, GHR, TOP2A, MAGED4, RAB40AL, DNTT, LPO, OVCH2, LRRC63, ARHGAP4, DEUP1, DNAJC15, SPANXN2, TMEM108, SLC39A10, CASP5, CENPO,
PTRHD1, RAB26, MS4A10, NBPF12, PDZD2, SLC6A16, TRRAP, ZNF485, GSTA5, RXRG, FAM167A, TAF11L11, TREML2, CDY2A, ITFG1, CHRNA1, SATL1, PREX2, GRINA, ARHGAP29, OR10G8, ADAM20, ZNF391, ZNF551, ZNF711,
KCNJ1, VPS41, PABPC5, PNLIP, ADAM10, PPY, SCAF1, FBXO45, OR9G9, HSPB3, OTOR, TBC1D7, TIPARP, DPH5, AARD, CRYGS, B3GALT2, CC2D2B, KLRD1, OR10AG1, NPIPB8, CYP4B1, TMCO2, RTRAF, CDYL,
GDAP2, INF2, WDR3, OR5AU1, OR7G1, DISC1, MMP9, SS18L2, CPB2, INSL5, POC1B-GALNT4, LAMB3, XRCC1, USO1, TRUB1, MSRB2, SPATA32, SPPL2A, CD1C, TAS1R1, TAAR2, KIR2DS2, HOXD11, ZNF610, MRPL47,
NDUFB5, MYH15, PPID, IGSF9, ZNF136, GCG, DYNLT3, ACP4, SPTLC3, CHD8, OR7D4, DNAJC28, DCAF8, PCDHGB6, PSMA7, RAB12, SEC23A, RXFP2, ZNF577, PHF13, FAM47B, GATM, AFG2B, HLA-DQA2, XCR1,
BOD1L1, COMMD4, SSU72L5, PCDH10, BRINP2, ATXN7L1, PDE6H, HINT3, UNC13C, NOP16, OR52K1, HCRT, EIF2D, CEACAM6, OR4F3, KIAA1328, OR2T33, DDRGK1, P2RY12, NPBWR1, KRTAP4-5, DEGS2, OR1S1, GLMP, EPCAM,
MTNR1B, FGFBP1, LUC7L2, INVS, TMEM140, SPANXB1, TATDN3, HOXA6, COL22A1, ABCD3, MED12L, CHGA, CD300LD, SETDB1, CCDC186, SCG2, NARS2, M6PR, STAP2, CYP4A11, SGK1, LSM6, OR14C36, MRGPRX1, ZNF550,
VAMP8, CFAP20, GGCX, RNF150, ECT2L, OR6K3, YPEL5, DRC7, AGPS, PPIAL4A, PPRC1, OR7C1, DIPK1B, NUDC, POC5, IDH1, RPS27A, FZD1, CGGBP1, ASCL4, FBXL12, SLC5A2, OR4Q2, TRPC1, PLEKHA8,
LACTBL1, RASA2, OR2M4, DHX29, MTREX, IL10RB, ZNF479, GIGYF2, TAF4B, FRAT1, AARSD1, FXYD1, RAB21, MS4A18, FIP1L1, BTAF1, GTF3C1, ADO, COMMD8, KATNIP, OR2AP1, DCSTAMP, TMEM71, FPR2, DMD,
MOGAT3, ITPR1, SQOR, ZNF548, OR7E24, KIFC1, TPCN2, CASP10, CENPQ, OSMR, PLP1, ZNF502, TAB2, MIA, OR2L5, MMUT, MIGA1, PLPPR2, TSLP, AK9, NR2F1, MBD3L2, IGFL4, ATP11A, PCDHB14,
FAM124A, NSF, B3GLCT, CRTAP, VPS13A, TAAR8, MUC19, ZNF30, PCDHB4, PTPRC, RPS6KC1, KIR2DL4, GPX5, TAF11L13, TAF11L6, TAF11L3, TAF11L4, CFI, OR11H1, OR11H12, CENPH, JAML, LYAR, DTX1, CCDC149,
FCRLB, TRIM22, ALDH8A1, LCOR, MRPS30, TSACC, LRRC39, RNF40, SNX2, HRCT1, DEFB109B, RNASE8, ERCC8, BCAS2, NDUFAF2, ARHGEF38, CYLC2, OR9A4, KRTAP21-2, MED31, ANGPTL3, POPDC2, MAGEC3, MINDY1, PRUNE1,
ADAMDEC1, TTK, SCAND3, ZNF782, OR4C15, HNRNPA3, ERICH6B, MCTP2, TRPM3, SUCLA2, MMS22L, IFI35, COL6A5, PCDHGA2, USP17L21, USP17L19, USP17L17, USP17L12, USP17L11, PCDHGB5, FUT8, PPP1R12B, OIT3, TSPAN19, LRRIQ1,
ALS2, ZNF200, MYL12B, CDRT15L2, SRD5A1, DENND4A, NSUN2, LRRC74B, MAP3K4, ACSM3, UNC5B, OR2B6, MTUS2, OR5AR1, TUBGCP3, RAB6D, TLE2, ASIC3, ATL1, PSMB1, CCL13, MAB21L1, WDR74, CASC3, ZNF644,
LRGUK, FKBP3, DRC2, LIN52, C1QTNF9, SREBF2, KATNAL1, RNF168, ATG2B, CCDC91, PARS2, DYNC1I2, RDM1, FCRL6, PPIB, NEIL2, BPY2B, PTRH2, SLC7A9, DYNC2LI1, ABHD5, BPY2, MEF2C, N4BP2, SCN2A,
MTMR2, SLC14A2, TBC1D8, CNOT11, TMEM64, NECAB1, COQ10B, C4BPA, MSANTD3-TMEFF1, SAV1, OR4A16, FASTKD4, ADAP2, TEFM, CS, MPP2, TASP1, OR10H5, GLYATL1B, RXFP3, FOXQ1, ZNF879, SEC24D, WDR26, CPQ,
DEFB103A, GAGE10, RPS3A, LCN15, XCL2, CAPN7, ANTXR1, LDLRAD4, KCNE2, WDR89, CCDC18, TEK, S1PR1, OAT, DUSP5, ROS1, IGF1, SP100, FUT5, ST3GAL6, CCDC47, GPR34, CORO7-PAM16, OR56A1, FUT4,
OR11H4, PIWIL4, PRORP, NLRP14, EXOSC1, ZNF214, CD226, FAR1, TRIM24, COPA, OR2T5, CSRP1, IMPG2, ZDHHC3, OR4C13, AMY1C, LAMP5, KRTAP4-6, BMP2, SLC35A1, SPICP3, GSN, RNF138, PANX3, SFTPA2,
CCDC85A, CD38, COX18, PFN2, PDE6G, RRAGB, RNF183, APBB3, SLC35A4, BLNK, AHSA1, CMTM7, SIPA1L2, UGT2B11, CEP350, CCDC159, CHIA, ZNF683, SLC2A2, BRD2, PCDHA3, SF3B4, LSM5, AVL9, FOSB,
LY6G5C, EIF4B, ALPG, RNLS, CLU, HLA-DMB, NAA50, OR9A2, CPLX4, ATP6V1A, DOK1, H2BC18, LYG1, AMELX, H2AJ, CTRC, RBL1, HPGDS, CWF19L2, MAPK8, CCL18, OSTC, MTOR, NUDT11, UNC13D,
RAB4A-AS1, RBP4, DEFB105B, TNFSF10, TPRN, GRB7, ZFP42, GPR21, ZNF19, ZMYND8, COL5A2, XKR9, MED20, SPANXA2, FAM117A, DNAJB6, KAT7, MAK16, GRID2, EXT2, MSRA, CCDC14, CACNA1E, SPACDR, TREML1,
SCYGR3, GTF2H4, PMCH, MID2, KBTBD2, ABCB4, WHAMM, TMC2, GMPR, POLR3B, CTNNA2, PRKG1, MEP1B, CALHM6, DCAF8L1, CERCAM, ARMC8, UBE2W, ARFGAP2, TBC1D12, RBPJ, SOX6, CHD6, TTC29, IFRD1,
PXMP2, TRAF1, NDUFA5, SIRT4, GNL3, OTUD5, CYP2D7, SESN1, HAS3, POSTN, VAMP4, CEP57L1, SPATA7, STPG4, MRPS6, CAMK2B, ZWINT, PDGFD, COX4I1, ARID4B, MYT1, ANKS4B, EFCAB7, GLRA2, GLYCTK

Gene list: FOXP3
forkhead box P3. The protein encoded by this gene is a member of the forkhead/winged-helix family of transcriptional regulators. Defects in this gene are the cause of immunodeficiency polyendocrinopathy, enteropathy, X-linked syndrome (IPEX), also known as X-linked autoimmunity-immunodeficiency syndrome. Alternatively spliced transcript variants encoding different isoforms have been identified. [provided by RefSeq, Jul 2008] (NCBI Entrez Gene Database, 50943)
Link: https://ncbi.nlm.nih.gov/gene/50943
